Organism: Xenopus tropicalis
Source: Alliance of Genome Resources disease annotations
Evidence codes: IEA electronic annotation

Associated genes (1):
- lss (lanosterol synthase (2,3-oxidosqualene-lanosterol cyclase)): implicated via orthology, IEA based on LSS (Hsa)

Disease: alopecia-mental retardation syndrome 4
An alopecia-mental retardation syndrome that has material basis in homozygous or compound heterozygous mutation in the LSS gene on chromosome 21q22.
Identifier: DOID:0080950
Synonyms: alopecia-intellectual disability syndrome 4; APMR4
Parent terms: is a autosomal recessive disease; is a alopecia-mental retardation syndrome
